# Microtubule

Organism: Homo sapiens
Source: Harmonizome dataset COMPARTMENTS Text-mining Protein Localization Evidence Scores 2025
Set type: cellular component
Association: protein-cellular component associations from automated text-mining of biomedical literature
Measurement: association by text-mining

Any of the long, generally straight, hollow tubes of internal diameter 12-15 nm and external diameter 24 nm found in a wide variety of eukaryotic cells; each consists (usually) of 13 protofilaments of polymeric tubulin, staggered in such a manner that the tubulin monomers are arranged in a helical pattern on the microtubular surface, and with the alpha/beta axes of the tubulin subunits parallel to the long axis of the tubule; exist in equilibrium with pool of tubulin monomers and can be rapidly assembled or disassembled in response to physiological stimuli; concerned with force generation, e.g. in the spindle. (Gene Ontology, GO_0005874)

Genes (1000):
MAPT, AURKB, MYH14, STMN1, AKT1, KIF11, HDAC6, TP53, CDK1, PLK1, APP, MTOR, NDC80, MAP1B, KIF2C, RHOA, BUB1B, CLIP1, MAPRE3, BECN1, CENPE, PCNT, CDC42, CDK5, GSK3B,
PIK3CA, BUB1, CASP3, YWHAQ, BCL2, PIK3CG, CDC20, PIK3CB, AURKA, MAP4, SPAST, GAPDH, CENPA, ERBB2, DCX, CTNNB1, DCTN1, TUBB3, CCNB1, EGFR, ATG5, KIF3A, SQSTM1, SRC, KIF5B,
BUB3, NUMA1, CKAP5, MYC, INCENP, H3-5, H3-4, H3-7, CALM3, CNTLN, KIF1A, MAPRE1, CALML3, CALML6, CALML5, CALML4, BDNF, TUBA1A, MAP1LC3B, MYO5A, KIF4A, BIRC5, SNCA, RAB11A, TPX2,
KLC1, HSP90AA1, EGF, ATG7, DNAH8, HSP90AB1, KNL1, PIK3C3, TUBB2A, CFL2, KIF2A, NGF, INS, RAB5A, ATG12, NUF2, TGFB1, PTEN, PTTG2, IFT88, ULK1, DCTN2, DPYSL2, ARHGEF2, PTTG1,
MACF1, ESPL1, TNF, H2BC21, CLASRP, TUBA4A, IL1B, FN1, JUN, CCNL2, IL6, SASS6, VCL, KIF23, GABARAPL1, GABARAPL2, CTTN, ANXA5, PLK4, KIFC1, DYNC1H1, NDEL1, HCLS1, TARDBP, HSPA4,
KLC3, MAP7, LAMP1, TUBA1C, APOE, PARP1, NIN, MAPK3, RABIF, TUBA1B, PSEN1, BACE1, BAX, CDK2, GFAP, CDCA8, CDK5RAP2, MYO5B, STAT3, PLEC, CYCS, RHOT1, FYN, CPAP, PRKACB,
PXDN, CCP110, PRKACG, BCL2L1, SIRT2, TUBB2B, KIF5C, ARL13B, TUBA8, KIF18A, CCND1, CCNA2, CLASP2, KIF20A, HDAC9, BRCA1, ESR1, KIF17, SHH, SLCO6A1, CENPF, BICD2, RAB8A, PINK1, NEK2,
NEFL, CENPC, TUBB4A, HIF1A, MYO5C, MARK2, TACC3, DYNLL1, KIF3B, KIF5A, KLC4, TUBB4B, PFN1, TLN1, LGALS4, SERPINE2, WAS, MARK4, TUBB6, NDE1, ATG3, STMN2, TUBA3D, TLN2, ATM,
IQGAP1, TPPP, TTL, FLNA, CEP135, CD8A, DLGAP5, SIRT1, TRAK1, CEP192, CAMSAP3, CEP290, CAMKMT, SPC24, CCNA1, NES, CD4, ZW10, RAB6A, NEDD1, MAP1LC3A, DCLK1, ANLN, VPS72, CENPT,
ABCB1, SYP, TUBGCP3, MSN, CHEK1, CA4, CDH2, CREB1, IFNG, ATG16L1, CDK4, TUBAL3, PRKN, CETN2, TUBA3E, CASP9, KIF15, RACGAP1, CEP164, NUSAP1, CD44, PLEK, PLEK2, EZR, TUB,
TUBB, WASL, PFN3, LRRK2, RBFOX3, KIF14, KIF2B, CD274, SUN1, MCL1, MAP1S, DYNLT1, CASP8, PFN4, AURKC, PSEN2, NFKB1, PTK2, CENPS-CORT, BRAF, GABARAP, SKA1, BICD1, IGF1, MDM2,
FUS, BCL2L11, LIMK1, RPS6KB1, DSN1, SOD1, MMP9, ASPM, CIB3, IFT20, GLI1, TJP1, TNFRSF8, SGO1, EEA1, PRG2, CETN1, MAPK8, DNM1L, ATG13, TCHP, ABL1, MFN2, AKAP9, RB1CC1,
KIFAP3, RAB27A, NTRK1, OFD1, ATG14, RANBP2, DNM2, WEE1, HSPA8, DNAH5, NEFH, GOLGA2, RDX, CAV1, CAMSAP2, SYNE1, TUBG1, TUBB8, SEPTIN7, RASSF1, CDC25C, GOLPH3, SYN1, SOX2, TUBGCP2,
TUBE1, STK11, SNPH, CDKN2A, DES, LAMP2, NECTIN4, CEP170, CEP152, PAFAH1B1, GJA1, LMNB1, ARF6, CDPF1, MARK1, CCL2, ECT2, CCDC39, PHF1, IL10, FSCN1, NTRK2, FMR1, TOP2A, TFRC,
ALK, ACHE, TUBGCP4, TLR4, PTCH1, KDR, KIF18B, BBS4, KIF1B, MAP2K1, FIGN, RCC1, CCDC40, GSN, ROCK1, GAP43, ZWILCH, PCNA, CENPI, SEPTIN9, CDKN1B, VPS4A, GSK3A, SLTM, CDC14A,
KIF7, DYNC2H1, CETN3, SYNE2, PHC3, CD300C, OPTN, SPAG6, DIAPH3, CXCL8, MAPK1, PIK3R4, DNAH11, IL2, HDAC1, HSPB1, DISC1, SCIN, CASP1, CTSD, FOXO3, CENPH, CEP55, KIF13B, KIFC3,
TRAK2, TTK, HOOK3, NEFM, XPO1, TFEB, MMP2, BIN1, RHOT2, FLNC, IL1A, EML4, FLNB, VASP, CTSB, ZWINT, SKA3, HASPIN, HSPB3, DYRK1A, BNIP3, ARF1, TUBD1, ICAM1, STIL,
SUN2, BRCA2, AXIN1, SNAI1, VCP, ATG10, S100B, MAP6, KIF21A, CXCR4, ADNP, TOMM20, HSPA5, H2BC12, H2BC3, PRNP, RAB4A, H2AC19, H2BC11, H2AC20, GLI2, IGF1R, H2BC15, ANK2, MAD2L1,
TTBK2, H2BC1, H2BC14, DBN1, H2BC5, H2BC26, H2BC12L, H2BW2, KIF1C, DVL1, H2BC18, H2BK1, FGF8, CDK6, SVBP, H2BC9, H2BC13, H2BC17, H2BW1, VDAC1, MAPK8IP1, PGR, PARD3, STIM1, HMMR,
IFT172, FOS, SGO2, NEK9, MFN1, KATNA1, TUBGCP6, ACTG1, NBR1, E2F1, ABCG2, FGF17, EMD, RAD21, GLI3, SEPTIN6, CROCC, FGF10, XIAP, SEMA3A, CEP120, FGF4, KIF24, HSPB2, FGF7,
GRB2, FIS1, RAB10, ERBB3, RELN, ANK3, H1-0, KIF21B, CTLA4, CNTROB, FOXM1, CHFR, PARK7, DNAI1, UVRAG, CCNB2, EIF2AK3, ATG101, FGF9, WHAMM, CXCL12, RPGRIP1L, BCHE, FGF20, WDR62,
GRIN2B, HYDIN, CEP97, PPARGC1A, CENPB, FOXO1, FGF3, KNSTRN, DNAI2, FGF18, PRC1, FGF5, CALR, IL18, SYNE4, IFT52, FGF6, RANGAP1, PTGS2, FGF16, MIS12, KATNB1, TH, AGFG1, FGF22,
POU5F1, CTSS, CEP63, KTN1, CTNND1, MAPK8IP3, TSC2, AMBRA1, LMNB2, GATD3, ILK, HJURP, RSPH4A, PPARG, TIAM1, SPAG5, JAK2, ATG4B, KIT, INVS, CDH5, CLTC, LMNA, CANX, KIF16B,
KIF13A, DRC4, HOOK1, DNAH1, AIF1, ENO2, NPHP4, STUB1, KAT2B, BBS1, PAX6, RAB35, PCM1, INSR, CENPN, EP300, TGOLN2, DNM1, CALCOCO2, RAC2, H2AX, GOLGB1, MLPH, CKAP4, PHLDB2,
TRIP11, IFT81, SUFU, ARL5B, ARL8B, NEK1, IFT140, RPGR, PPP2CA, NUDC, STMN3, GLB1, EIF4E, FASLG, KIF3C, FOXJ1, RSPH9, REC8, PROM1, ERVW-1, TBCD, NANOG, ODF2, PRKDC, DIABLO,
TBCB, NFE2L2, HDAC2, KIF22, IL4, NEK6, TTC21B, DNAJB1, PTK2B, HDAC3, SNAP25, SKA2, ZEB1, DYNC1I2, HMOX1, POC5, CLU, PDGFRB, NCAM1, SKP1, KANK1, DST, ARL3, STX17, PKM,
PTPRC, IDE, SEPTIN2, SCRIB, CAMSAP1, PKD1, CD63, UBE2C, HAUS6, PECAM1, CSF2, DYNC1LI1, TTLL7, SMC3, TYMS, MAPK14, FMN2, OCLN, VAMP7, ARHGAP1, ZYX, FKBP4, IFT57, ITPR1, CAMK2A,
IFT54, FGFR1, TREM2, CNTRL, FGF13, TTLL1, ITGB1, NEDD9, TP53BP1, ANXA2, ERBB4, TBCE, NOTCH1, BLOC1S2, EEF1A1, GRIA1, NUMBL, RAD51, MYCN, STAT1, PDGFRA, IFT27, PRKCA, BNIP3L, MMP14,
KIF19, SLC2A4, HRAS, IFT74, ZNF395, UTRN, SMAD4, DAPK1, NUP98, REEP1, NUMB, IFNA1, MARK3, NRAS, UCHL1, TBL1X, SMAD2, TBK1, NPHP1, DIAPH1, SPAG9, MYO10, TSG101, RAB3IP, CENPU,
RPTOR, RPS14, NUP153, APAF1, CASP7, CUL3, POTEF, WNT5A, RHOB, AGTPBP1, SSTR3, VAPB, TERT, LOX, CLTCL1, INA, VAMP8, CENPO, AGXT, MAP3K5, SYBU, EIF4EBP1, TRIM46, SYK, KAT2A,
MZT1, G3BP1, PMAIP1, CEP350, ZFYVE27, DNAAF1, H4C7, TACSTD2, CEP83, INF2, DNTT, LCK, VANGL2, DNMT1, DICER1, GPX3, TUBGCP5, SYN2, CEP72, PRKD1, RET, ARL2, ITPR3, TAOK1, CEP131,
MYB, NGFR, PDCD1, SNAI2, KEAP1, THY1, NPM1, IRS1, UNC119, GPX2, RPS6KA1, VIM, NFKBIA, CYP3A4, GPX7, MYH9, DNAH9, GPX8, ADAM10, NTF3, PRKCZ, GPX5, CEP57, MAP1LC3C, MAG,
CLIP2, CDC25B, SOX9, RAB7A, RHEB, PLEKHM2, CTRL, METAP1, SYN3, SLAIN2, BAG3, CD34, GPX6, DRC2, YWHAE, TRPV4, SIRT3, IST1, CAMK4, RPS6, IFNB1, MASTL, YWHAZ, CFTR, ANK1,
BBS2, NINL, EPB41, WIPI1, SPTAN1, BCAR1, KIFBP, MYH10, ATL3, VAMP2, ULK2, SYNE3, EIF2AK2, CUL1, TLR2, KASH5, IFT80, TMEM67, SLC2A1, TIA1, CRMP1, IKBKG, NF1, PPP1CC, TOP1,
TNFRSF10B, CD33, MAST2, FBXW7, WASF2, NTN1, AHI1, DPYSL3, CC2D2A, ERVFRD-1, DMD, SMAD3, CDC27, ABCC1, SNAP29, MAP9, POMC, EPS15, PMCH, CEP250, GORASP1, ERV3-1, ARHGDIA, TFPI, WDR19,
DHFR, PGK1, HDAC4, WNT3A, TRAT1, ITGAM, MYO19, EZH2, FXR1, KLF4, OLIG2, RAB1A, VPS35, GRN, CSF3, SPEF2, ARRB1, YAP1, POC1B, NEK7, MINK1, GTSE1, VCAM1, SRF, L1CAM,
RSPH1, TCP1, NECTIN1, TEKT2, CYP19A1, TNFRSF1A, ADD1, PRICKLE1, VAV1, WASF1, DNALI1, DNAAF11, HSPB8, FOLH1, RB1, CCL5, IFT46, ROCK2, FLT1, ARHGAP35, EML1, EGR1, CAMK2G, EFHC1, TTLL6,
HNRNPA2B1, ACTN4, RAPGEF3, KRT8, RALA, RSPH3, KRT18, ACTR10, LATS1, PHF6, EHD1, AMPH, VHL, CDKN3, CNTF, CYBB, ACTN1, MFF, XRCC6, ADCY10, MMEL1, UBE2S, CDC16, RAB11FIP3, ODAD1,
SERPINA2, ARHGEF28, TMOD4, SPTBN1, BANF1, RGPD2, ATL2, FGFR3, RTN4, PRICKLE2, SUMO1, RUNX2, GRIN2A, PTPN11, VWF, ATP12A, UBQLN2, NCK1, BBS5, ATP4A, HNRNPA1, CDC25A, ARHGEF4, SNAPIN, FXR2,
HMGB1, TTLL4, CRK, MAPK9, MAPK12, TULP3, SEPTIN1, PVALB, HDAC8, ARRB2, MTUS1, SEPTIN11, FUNDC1, COPB1, EPHA2, AXL, CALB1, TACC1, CASP2, VASH1, LYN, EPHA1, EIF2S1, BBS7, DNAAF4

Link: http://amigo.geneontology.org/amigo/term/GO:0005874
